Organism: Saccharomyces cerevisiae
Source: YeastCyc, ConsensusPathDB

Genes (8):
ADH1 ADH2 ADH3 ADH5 ARO10 ARO8 ARO9 SFA1

Pathway: L-methionine degradation III
